Organism: Homo sapiens
Source: Probes & Drugs

Targets (5):
- SSTR3 (somatostatin receptor 3): biochemical pActivity 8.44; cellular pActivity 8.57
- SSTR1 (somatostatin receptor 1): biochemical pActivity 8.56; cellular pActivity 8.66
- SSTR5 (somatostatin receptor 5): biochemical pActivity 8.62; cellular pActivity 8.6
- SSTR4 (somatostatin receptor 4): biochemical pActivity 8.59; cellular pActivity 8.57
- SSTR2 (somatostatin receptor 2): biochemical pActivity 8.59; cellular pActivity 8.62

Compound: SRIF-28
